Kinase: LIMK1 (LIM domain kinase 1)
Species: Homo sapiens
Database: KEA3, GTEx.coexp library
Content: genes co-expressed with the kinase across GTEx samples

Co-expressed genes (300):
CEP15, ARL6IP1, UCHL1, RPH3A, CAMK2N1, MOAP1, DEAF1, FRMPD4, SLC4A10, C1orf216, SMIM10L2A, SCAMP5, MORN4, GABRG2, NAPB, RIMKLA, SHANK1, WDR7, SEZ6L, KCNC4, SMIM10L2B, TUBB3, CALM3, C11orf87, ZDHHC22,
CNTNAP5, KCNQ3, HSD11B1L, STMN1, GABRA3, AJAP1, KIF1A, SOHLH1, RUNDC3A, ADGRB2, NEFM, RNFT2, ASIC2, VAMP2, CADPS, ERC2, BTBD2, TMEM132D, PTPRD-DT, KCNAB2, SCN1A, SNTG1, IQSEC1, ADGRB1, NANOS3,
ATP13A2, PTPRT, APC2, MAPK8IP2, CREG2, DLGAP1, KIF5C, STOML1, REEP2, MAPT, PFN2, VWC2L, BMERB1, CDK5R1, LINC01234, NRSN1, ASTN1, KCNH3, GPR45, FSD1, MPPED1, TTBK1, CCDC184, MYO5A, DSCAM,
LINC01122, FBXO41, SYT13, FAM81A, AAK1, SCN3B, PRKAR1B, RAB3C, LASP1NB, PACSIN1, TAFA1, CELF4, LINC01414, CABP1, LINC01574, ATXN7L3, NRCAM, RNF157, SYNJ1, KIF3C, NALF1, MCF2L2, DNAJC6, PHYHIPL, MLLT11,
CDIP1, DAGLA, CNTNAP2, DGKZ, ATP6V1A, SERP2, R3HDM1, MAP3K10, NAP1L2, ARHGDIG, IDS, SERPINI1, TBR1, CLEC2L, TFPT, HPCAL4, SYT3, PIN1, PHF24, PGBD5, HS3ST4, CBLN2, MAP7D2, ELAVL2, ADGRA1,
STK32C, DNM1, ELFN2, NRG3, GNB1, NCS1, PABPC1L2A, FAM120A2P, KIF5A, NSF, MIR124-2HG, LRRC4B, NAP1L5, OLFM3, DOK6, APC, SYNGR3, APBA1, PNMA2, FBLL1, GABBR2, FAIM2, TPPP, PDXP, OLFM1,
RTN3, VSTM5, TMEM59L, PLPPR5, SYN1, TUBB2A, BRSK1, CTNND2, PNMA8B, RAB6B, PITHD1, FAM217B, SEPTIN3, COL26A1, SNAI3-AS1, HAPLN4, SCG3, TAGLN3, SLC6A17, APBA2, NYAP1, TAFA2, NELL2, CTXN2, CASKIN1,
SNCB, GRIN3A, EIF4E1B, NGRN, LINGO1, MAGEE1, SLITRK1, SYN2, AGAP3, ATP6V1C1, ASPNAT, ANKRD24, MAP1A, BRINP2, GRM7, NAP1L3, KCNN1, BEX5, GLRB, CHN1, KIAA0319, NRSN2, VSNL1, YWHAG, MAP2,
SNX10, SLC17A7, ATCAY, MAP2K4, ENC1, CHRNB2, PDZD4, CEND1, GDAP1, FDX2, CDK5, AK5, RNF208, LRFN5, ATP6V0A1, RAB39B, BASP1, RELL2, CCK, CTNNA2, SNPH, STMN3, DPF1, LYSMD2, RIMS3,
CACNG3, CACNG7, PNMA3, TTC9B, PGM2L1, YWHAH, GPRIN1, BHLHA9, ATP1A3, FAM163B, PABPC1L2B, INA, DLG2, GNG3, C2CD4C, CALHM1, GRIA3, NPM2, HPRT1, LANCL2, VSTM2A, KIF3A, KIAA1549L, LRFN2, ZNF365,
MGAT5B, ABHD8, HECW1, ARNT2, DPP10, GDAP1L1, SGTB, DLG4, RAB3A, FNDC10, PNMA6A, VSTM2A-OT1, ELAVL4, CAMK2A, GRIN2D, KCNC2, ATP6V1B2, ACOT7, SYP, ATP6V0E2, MDGA2, MAPK10, BRINP1, EPB41L1, SYT1,
AGBL4, C2orf80, SV2A, PPP1R9B, RGS4, PANX2, BEX1, JPH3, SVOP, GRIN1, CSMD1, GAP43, WSB2, GRIK1, PPP1R3F, RNF187, KCNV1, KCNIP4, DBNDD1, KBTBD11, STX1A, LRRTM2, SULT4A1, FXYD7, CDK5R2
